Transcription factor: HOXB7 (homeobox B7)
Species: Homo sapiens
Database: ChEA3 tissue library, adipose
Content: genes co-expressed with the factor in samples of this tissue

Co-expressed genes (300):
RP13-512J5.1, RP11-834C11.7, NUP210P3, LINC02881, TMEM265, SMIM10L2A, DCP1A, SNAPC5, CIMIP6, SAPCD1, RPL23AP1, RP11-322E11.6, RP11-248C1.3, RP11-756A22.7, FAM187B2P, ERLEC1P1, NOS2, CHMP4A, PDXDC2P, FAM238A, DEFB109D, PPP1R2, UPK1A, RP11-763B22.3, SMIM10L2B,
IFITM4P, AGAP10P, CATSPERZ, RP11-369J21.13, RP11-403P17.5, MS4A15, SULT1A3, NUPR2, RP11-403F21.4, RPS9P1, PTMAP4, NBEAP3, VPS11, C1QTNF9B, CTD-2104P17.1, RP11-506K19.1, AC144568.4, RP11-213G2.1, ZNF705A, CCDC192, SPTLC1P1, RP11-23J9.6, ACOT6, FIGNL2, HCG22,
AC016582.2, RP11-193F5.4, RNASE7, RPSAP41, MIPEPP3, RFPL1, ACMSD, AC007272.3, PPIEL, RP11-64D22.5, RP11-157L3.6, APOA4, FAM25A, OR8T1P, RP11-303G3.6, NOL12, FAM3D, PPP1R2P1, CYP4F25P, CH17-270A2.2, GLUD1P6, PARP4P3, DEFB109A, RP11-402G3.5, RP11-81A22.5,
RP11-119J18.1, CEACAM20, ALX3, LY6D, DUXAP8, SIGLEC22P, UCHL3, DASS-23B5.1, RP11-104G3.2, KCNK4, RP11-672F9.1, ACSM4, DEFB109B, DDN, RP11-84A14.6, AC055876.1, RFPL3S, RP1-37E16.12, CPLX3, RP11-343C2.7, C3orf85, HSFY2, FAM25BP, APOA1, RP11-343C2.9,
LA16C-60H5.7, UGT2B17, SLC25A24P1, RP3-391O22.3, ACSM5P1, NBPF5P, CYP4A26P, RP11-123K3.4, GRM5, TRIM31, CTD-2285G11.1, ZCCHC12, AF001550.9, RP11-392E22.5, CALML3, UBXN8, INHCAP, LRRC7, HLA-J, RP11-551L14.8, CHRM1, ALPI, RP11-586K12.13, KRTAP5-2, CYP4F60P,
CTC-295J13.3, GLUD1P2, RP11-404P21.9, RP11-474N8.9, CLCA4, CALHM6, LAMP5, SPINK7, HNRNPA1P7, RP11-301M17.1, SLC39A12, LGALS9DP, CTD-2313N18.7, CR848007.2, DEFB131A, MRPL35P3, EEF1DP2, ANKRD18CP, BRINP3, FSTL5, RP11-392E22.9, PGBD4P3, AC025263.3, RP11-15B24.3, RPL7P42,
RP11-605P22.1, ZNF705EP, ENPP7P3, RP11-403I13.9, ZBTB45P1, ULK4P2, RP11-382B18.5, TMEM238L, SCAMP1, RP11-58C22.1, MT1DP, DPPA2P4, RP11-111F5.5, SPDYE18, LYPD8, PFN1P3, CLVS2, TRGV1, WEE2, LILRA4, SI, ANTXRLP1, MRPL42P4, CYP4A27P, PFN1P4,
CFAP47, TDH, AC007228.8, MDP1, AC073464.7, ANKRD62P1, CTD-2666L21.1, AC009120.3, RAB40AL, XX-FW81066F1.2, RP11-1223D19.2, FOXD3, RP3-465N24.5, DEFA6, SFTA2, KHDRBS2, RP11-425L10.1, GIMD1, ENPP7P4, BP-2171C21.2, UBE2L2, RP11-454P7.3, RP11-433C9.3, HMGB3P20, CSPG4P5,
SMURF2P1, SERTM2, RNASE3, CEP164P1, TSPEAR, RP11-508N22.9, CTD-2207L17.1, RP11-6B6.3, HMGN2P38, RP3-461F17.3, KRT18P12, SRP54-AS1, AGAP13P, RP11-613H2.1, GPR79P, RP11-403I13.4, AC000095.12, PSPC1P1, AC007389.1, RPS21P4, RP3-511B24.5, RP4-614O4.11, CDX1, RP11-96L14.7, RP11-496I2.5,
RP11-204M4.2, RP11-108M9.5, RP11-77K12.5, SERGEF, RP11-145E5.5, AC004381.8, AP005242.1, RP13-210D15.4, RFPL2, SMIM2, ZNF57, PCBP2, MICE, NUS1P2, CA7, RP5-937E21.8, RP11-795F19.5, GPR61, RP11-113C12.4, COX7BP2, RP11-134G8.6, XXBAC-BPG181B23.6, RP11-157F24.1, OR6F1, RNY4P13,
EVX1, RP11-402G3.3, RP11-307N16.6, CELF6, RP11-848G14.2, C3orf86P, OR2A4, RP11-407P15.1, TPTE2P5, PDE4DIPP4, PFN1P6, CCL27, ARSLP1, NDP, RPL23AP74, KCNJ4, OR52H2P, E2F4, AC005779.2, RPS10P14, CTD-2547E10.6, BMS1P7, GCSHP3, RP11-274B21.12, CDH9,
ZP3RP, MRPS31P4, YTHDF3, UBE2Q2P11, RP11-553K23.2, WASHC2FP, TRGV3, ERICH6, PYY, PRSS51, RP11-885B4.2, ANOS2P, HMGN2P19, CKS1BP7, RP11-741G21.1, ESRRAP2, LCT, RP11-1221G12.2, SERPINA15P, RP11-55J15.2, FTCDNL1, LMAN1L, ENPP7P1, MGAM2, RP11-330M2.4
